Organism: Homo sapiens
Source: Alliance of Genome Resources disease annotations
Evidence codes: IAGP association of genotype and phenotype; IEA electronic annotation; IMP mutant phenotype

Associated genes (10):
- SERPINI2 (serpin family I member 2): implicated via orthology, IEA based on srp-2 (Cel)
- SERPING1 (serpin family G member 1): implicated via orthology, IEA based on srp-2 (Cel)
- SERPINE1 (serpin family E member 1): implicated via orthology, IEA based on srp-2 (Cel)
- AGT (angiotensinogen): implicated via orthology, IEA based on srp-2 (Cel)
- SERPINB11 (serpin family B member 11): implicated via orthology, IEA based on srp-2 (Cel)
- SERPINB7 (serpin family B member 7): implicated, IMP PMID:16782060
- SERPINB3 (serpin family B member 3): implicated via orthology, IEA based on srp-2 (Cel)
- SERPINI1 (serpin family I member 1): implicated via orthology, IEA based on Serpini1 (Mmu), srp-2 (Cel) | implicated, IAGP
- SERPINF2 (serpin family F member 2): implicated via orthology, IEA based on srp-2 (Cel)
- SERPINE2 (serpin family E member 2): implicated via orthology, IEA based on srp-2 (Cel)

Disease: familial encephalopathy with neuroserpin inclusion bodies
A neurodegenerative disease that is characterized by intraneuronal inclusions of mutant neuroserpin resulting in progressive encephalopathy, dementia and seizures and has material basis in a mutation in the SERPINI1 gene inherited in an in autosomal dominant pattern.
Identifier: DOID:0050831
Synonyms: familial dementia with neuroserpin inclusion bodies; familial encephalopathy with Collins bodies; FENIB; SERPINI1-related disorder
Parent terms: is a autosomal dominant disease; is a Nervous System Heredodegenerative Disorders; is a Myoclonic Epilepsies
